# venous blood vessel development (GO:0060841)

Organism: Rattus norvegicus
Source: miEAA, GO Annotations indirect mature

microRNAs (2):
- rno-miR-494-3p
- rno-miR-99a-5p
